ABF3 (abscisic acid responsive elements-binding factor 3) (part 1 of 3)
Arabidopsis thaliana, UniBind robust binding sites

Method: ChIP-seq peaks with a well-placed motif match, within 1000 bases of a transcription start site

Genes with a site, most supported first (6774):
DCL1, LHY, MIR165a, AT1G01305, AT1G01310, AT1G01320, AT1G01335, ETC1, AT1G01390, UGT72B3, TBL25, ACS2, AT1G01490, ASG4, AT1G01540, BPS1, PIP1C, AT1G01630, SPPL4, PUB54, PRD3, AT1G01710, ATAF1, AT1G04043, AT1G01800,
AT1G01830, AT1G01840, AT1G01990, GAE2, AT1G02030, SPL8, CER1, NAC004, MAN1, AT1G02320, AT1G04103, HFR1, GA2OX6, NIMIN1, CLPP5, AT1G02590, AT1G02600, AT1G02660, AT1G02670, AT1G02700, CEL2, AT1G02813, AT1G02816, NLA, TPK1,
AT1G03030, AT1G03040, AT1G03050, SPI, MCCA, RAB28, AT1G03210, AT1G03220, AT1G03290, BSU1, NET3A, AT1G03520, PSB27, AT1G03620, POR C, FLA9, ABCI19, AT1G03982, AT1G03990, AT1G04000, PSAT1, BARD1, ABCC5, AT1G04150, KCS2,
RPS15, AT1G04320, ERF14, c-NAD-MDH1, AT1G04420, AT1G04425, CKL13, AT1G04500, KAB1, AT1G04770, TUA4, AT1G04830, SPS3F, AT1G04985, AT1G04990, MAPKKK18, AT1G05340, AT1G05350, KMS2, AT1G05410, NTMC2T2.1, UGT75B2, CALS1, UGT74E2, AT1G04407,
AT1G05870, AT1G06000, AT1G06010, SKIP16, AT1G06120, ORA59, AT1G04447, AT1G06200, AT1G06210, AT1G04453, ARA-2, TPS7, PDS1, AT1G06590, AT1G06610, AT1G06620, PSBP-1, AT1G06690, GAUT6, AT1G04507, AT1G04513, bZIP52, AT1G07040, AT1G07080, LSH6,
AT1G07135, MAPKKK13, AT1G07175, AT1G07210, UGT71C4, AT1G04573, AT1G07380, RLP1, SMO2-1, HAI2, AT1G07470, AT1G07480, AT1G07500, ftsh10, AT1G07520, AT1G04593, TRFL2, AT1G07590, MT1A, AT1G04607, PLL5, DSI-1VOC, AT1G07660, ECA4, AT1G04623,
AT1G07728, AT1G07750, AT1G07760, AT1G07820, AT1G07830, AT1G07870, AT1G07885, APX1, RNL, AT1G07930, NF-YC10, AT1G07985, AT1G08040, LIG1, VPS41, AXS2, AT1G08230, FATB, SYP111, AT1G04657, AT1G08610, PKDM7D, THA1, PGSIP5, BIP3,
RBOHB, AT1G09176, SARA1A, CRT1b, AT1G09310, GolS3, AT1G04697, AT1G09390, AT1G09470, AT1G09480, AT1G09520, PIF3, AT1G09750, iPGAM1, XBCP3, PUP16, AT1G09870, RAS1, AT1G04753, AT1G09980, AT1G09995, BCAT-2, AT1G10090, AT1G10150, SK18,
AT1G10280, AT1G10350, AT1G10400, AT1G10410, PP2A-2, AT1G10440, SNL6, AT1G04803, AT1G10530, PUB18, AT1G10590, AMSH2, AT1G10740, AT1G04817, AT1G10747, SEX1, LOV1, FD1, MLO4, AT1G11010, AT1G11020, AT1G11125, AT1G11170, AT1G11175, SCAMP2,
AT1G11210, AT1G11230, AT1G11380, AT1G11440, XTH8, AT1G11550, AT1G11560, PMEPCRA, AT1G04873, SS3, AT1G11785, ADT1, GLX1, SRS, AT1G04913, AT1G11880, SEC22, APA1, AT1G11915, AT1G11960, AT1G11970, AT1G12030, AT1G12120, AT1G12130, FMO,
AT1G12380, ARK3, DDF1, AT1G12672, RPF1, PP2-A12, RBL6, AT1G12760, UGE1, AT1G12800, AT1G12845, RSH2, AT1G12990, CYP71B29, AT1G13195, AT1G13390, AT1G05013, GAPC2, AT1G13640, AFP2, AT1G13820, AT1G13825, AT1G13830, QUL1, DRL1,
AT1G13880, AT1G13930, AT1G05037, ELF5A-1, WRKY4, AT1G14010, AT1G14020, FUT8, AT1G14170, AT1G14200, AT1G14205, AT1G14270, PKS2, SBH2, AT1G05067, AT1G05073, UTR3, IQD28, AT1G14430, MIOX1, THH1, AT1G14640, TTA1, AT1G14770, NUP155,
NUDT18, AT1G05127, GAI, AT1G05137, AT1G15002, AT1G15010, AT1G15060, LPP2, AT1G15140, AT1G15150, AT1G15165, AT1G15170, AT1G15175, AT1G15180, ABCG35, AT1G15320, AT1G15330, MBD10, GLYI4, AT1G05163, AT1G15405, AT1G15410, AT1G15420, AT1G15430, IAA5,
AT1G15590, AVP1, AT1G05193, AT1G15730, AT1G15740, AT1G05207, LHCB6, AT1G15825, AT1G15830, AT1G05213, AT1G15970, PnsB1, ADAP, WAKL2, WAKL4, AT1G16290, GAPCP-2, SR45, AT1G05247, AT1G16630, AT1G05253, HCF173, AT1G05257, UP6, AT1G16740,
VHP2;2, AT1G16790, AT1G16850, RABA1b, AT1G16930, AT1G05283, SPS2, CYP72C1, UBP15, CAT8, AT1G05297, ICR1, ILP1, FUG1, AT1G17230, UBP1B, JAZ5, EER4, TRFL3, HAB2, HLL, AT1G17570, MYA1, AT1G17620, AT1G17630,
AT1G17660, AT1G17670, AT1G17680, AT1G17830, GER2, EBS5, AT1G18310, AT1G18320, AT1G18460, AT1G18470, AT1G18550, AT1G18560, MYB51, AT1G18610, IBS1, AT1G18740, AT1G18770, AT1G18773, AT1G18820, AT1G18830, AT1G18900, AT1G18940, GLP4, AT1G19000, AT1G19060,
AT1G19070, TTN10, AT1G19110, AT1G19140, Lhca6, AT1G05473, JAZ1, AT1G19210, ARF19, AT1G05483, AT1G05487, AT1G19230, PARVUS, AT1G19310, AT1G19330, AT1G19340, BES1, AT1G19373, AT1G19376, AT1G19380, AT1G19400, AT1G19460, AT1G19490, AT1G19530, AT1G19650,
AT1G19660, AT1G05507, BEL10, AT1G19720, PUP14, AT1G19840, AT1G19860, iqd32, AT1G19880, MGH3, AT1G19970, AT1G19980, AT1G20030, AT1G05527, AT1G20070, AT1G20100, AT1G20110, AT1G20170, AT1G20180, AT1G20310, ERD10, AT1G20460, AT1G20670, AT1G20770, SAUL1,
AT1G20816, AT1G20823, AT1G20870, AT1G20875, AT1G20890, AT1G21050, AT1G05623, AT1G21060, AT1G21080, IGMT1, MIR5999, AT1G05633, IGMT4, AT1G05653, AT1G21326, AT1G21350, AT1G21380, AT1G21440, AT1G21510, AT1G21590, AT1G21660, AT1G21680, PDIL1-1, AT1G21770, AT1G21780,
AT1G21790, DREB26, AT1G21950, TGA3, AT1G22160, AT1G22230, UGT85A5, AT1G22403, AT1G22470, AT1G05757, AT1G22510, AT1G22520, AT1G22570, AT1G22600, MYB3, A/N-InvD, AT1G22660, SUC2, GI, AT1G22850, AT1G22860, AT1G22930, HIPP22, FRO3, PIN7,
AT1G23110, AT1G23120, PGM3, GH9B6, GGT1, AT1G23330, AT1G23340, AT1G23440, PERK12, SRO2, AT1G23710, RSZ21, AT1G23880, AT1G05843, AT1G05847, AT1G23995, AT1G24160, LGT9, SEP3, AT1G05863, EMB2421, AT1G24530, AT1G24600, AT1G25277, AT1G25400,
AT1G25510, AT1G25520, BGLU40, VTI1B, AT1G26690, AT1G06013, AT1G26730, AT1G26790, AT1G26795, AT1G26850, AT1G26930, KDR, AtHB23, AT1G27050, AT1G27150, AT1G06057, NTF2A, HK3, AT1G27330, AT1G27350, IRX9-L, SAT32, ATCSA-1, AT1G27930, DYL1,
LCR31, ERF11, AT1G28395, AT1G28530, AT1G28540, AT1G28580, NUDX15, AT1G29000, AT1G29060, AT1G29070, AT1G29195, CIPK18, AT1G29290, AT1G29310, ERD2, COR314-TM2, COR413IM1, AT1G29670, CAB1, AT1G06297, AT1G06303, AT1G29980, GA2OX2, PDH-E1 BETA, AT1G30130,
TCP24, AT1G30290, AT1G30300, AT1G30320, NF-YA7, AT1G30515, AAE14, AT1G30630, AT1G30640, AT1G30660, AT1G30690, AT1G30720, JMJ18, AT1G06403, AK-HSDH I, AT1G31255, AT1G31258, LBD4, AT1G31410, FEI1, NFD4, SGR2, ACBP6, PUT2, BRX,
AT1G06473, AT1G06483, PRK, AT1G32127, AT1G06527, ATS1, HSFA1D, TOM2A, AT1G32410, AT1G32460, FdC2, AtLEA4-1, MYC2, AT1G06607, NAC13, GBSS1, AT1G06627, AT1G06633, AT1G32920, AT1G33055, GTL1, AT1G33250, AT1G06667, AT1G33590, AT1G33600,
AT1G06677, AT1G33610, AT1G34420, AT1G34630, AT1G35510, AT1G35780, AT1G36380, AT1G36730, AT1G42440, BZIP60, RAP2.6, AT1G43580, AT1G43600, AT1G07177, AT1G43610, FBP, AT1G07237, AT1G44080, CYCA1;1, ALDH3H1, CH1, PUP11, TRX5, Lhca5, AT1G46554,
AT1G07323, AT1G47480, AT1G47530, AT1G47610, SERPIN1, AT1G47970, AT1G48100, AT1G48280, DGAT3, DHNAT1, AGO1, HON5, AT1G48745, AT1G48830, AT1G48840, NUC-L1, AT1G48953, AT1G48960, AT1G49000, AT1G49032, AT1G49330, AT1G49500, CXE5, FUT12, AT1G07583,
AT1G07587, ABF1, AT1G49730, PAB8, AT1G49830, AT1G49832, GSTF14, AT1G49870, AT1G49900, BUB3.2, AT1G07603, AT1G50000, TUA2, AT1G50020, NTMC2T5.1, AT1G50270, AT1G50290, SCL5, AT1G50659, AT1G50660, AT1G51130, FBH3, AT1G51200, AT1G51210, AT1G07733,
AT1G07737, AT1G51400, AT1G51402, AT1G51430, Y14, IAR3, AT1G07773, AT1G52155, AT1G52220, PSAH2, AT1G52245, PDIL1-5, RABG3d, AT1G52320, AT1G07803, AT1G52325, AT1G52330, AT1G52342, AT1G52343, AT1G52347, AT1G52540, AT1G52565, AT1G52590, AT1G52600, AT1G52615,
AT1G52618, IAA6, AT1G52855, AT1G07843, NAC019, AT1G52905, SPA4, AT1G53163, AT1G07873, AT1G53180, AT1G53210, DJ1B, AT1G53282, TLP7, AT1G53400, AT1G53460, MSL4, MUM4, MPK18, AT1G53560, MSRB1, AT1G53690, RPT1A, PME1, AT1G54050,
ASIL1, AT1G54200, AT1G07957, EIF4A-2, NAC020, AT1G54740, TLP18.3, NF-YC3, FRUCT5, AT1G55140, RH20, AT1G55152, AT1G55160, PLDEPSILON, PRA7, AT1G55210, AT1G55265, AT1G55340, DEK1, AT1G55450, AT1G55460, BCDH BETA1, TBP2, AT1G55525, AT1G55530,
AT1G55550, LAS, PSAG, AT1G55673, AT1G55675, AT1G55690, AT1G55805, UKL3, AT1G55820, AT1G55840, AT1G08087, NAC1, AT1G56040, AT1G56045, AT1G56080, AT1G56085, AT1G56145, AT1G56150, AT1G56165, NF-YC2, EMB1303, AT1G56220, AT1G08093, AT1G08097, AT1G08107,
AT1G08113, AT1G56233, SAR1B, CRT1a, RGXT3, SVB, GolS2, AT1G56660, AT1G57540, AT1G58110, BCA6, RLP9, MSL3, EMB1674, ZW9, HEMA1, ZF14, RXW8, AT1G58602, AT1G08257, CW9, BPEp, ALA3, AT1G59910, AT1G60010,
AT1G08297, TPS10, PUB19, AT1G60200, ARPC3, AT1G60610, RPAC43, TBL2, FED A, AT1G61065, AT1G61200, DWA3, AT1G08363, AT1G61240, FBS1, LHCA3, AT1G61780, AT1G61790, AT1G61795, AT1G61900, AT1G62045, APR2, AT1G62290, AT1G62310, AT1G62370,
AT1G62420, AT1G08543, AT1G62590, AT1G62600, AT1G08553, ANAC026, BETA-VPE, NG1, SCO1, AT1G62780, AT1G62790, AT1G08573, CuAO1, AT1G62870, AT1G62880, AT1G63010, AT1G63130, AT1G63170, AT1G63240, CLE14, AT1G63290, AT1G63390, AT1G63400, AT1G63720, AT1G63860,
AT1G63880, DAL1, AT1G64050, AT1G64065, MAKR2, DAA1, AT1G64120, AT1G08653, AT1G64140, AT1G64150, AT1G64180, VHA-E3, AT1G64210, AT1G08663, AT1G64255, AT1G64385, RHD1, AT1G64455, AT1G64460, AT1G64618, AT1G64620, CYP89A5, Hrd1B, ECI1, AT1G65690,
AT1G65720, YSL7, AT1G65830, AT1G65845, AT1G65850, GAD2, TPX1, AT1G66130, BGLU22, CML23, MIR163, LIG6, AT1G66760, AT1G66890, AT1G08883, TRM22, DIN9, ABA4, LBD40, AT1G67300, AT1G67310, AT1G67360, AT1G67365, AT1G67480, AT1G67530,
AT1G67590, AT1G67785, AT1G67792, AT1G67880, POD1, ATTPS6, FKF1, MAP70-1, AT1G68140, BBX27, AT1G08973, AT1G68300, AE7, AT1G68400, AT1G68440, KCS6, CRF10, AT1G08997, AT1G68580, AT1G68620, AT1G68670, AT1G68680, AT1G09007, RTFL15, AT1G68862,
AT1G68920, MGP3, AT1G69000, BIM2, AT1G69060, AT1G69085, AT1G09047, AFP1, RPK1, PDCB4, WRKY57, CM3, AT1G69430, AGO7, AT1G09057, AT1G69450, AT1G69460, AT1G69470, AT1G69480, EXPA1, AT1G69570, ZFHD1, SBH1, AT1G69800, AMY3,
PP2A, AT1G70200, AT1G70209, CYCD1;1, AT1G09147, AT1G09173, AT1G09177, PERK13, AT1G70480, ARFA1D, CRK2, AT1G70590, MIR777, AT1G70650, TIFY7, GH9B1, PGM2, AT1G70949, AT1G70950, AT1G70990, AT1G71000, AT1G71015, LPR2, AT1G71080, AT1G71090,
CSN5B, GDPD4, AT1G71350, U5.12, AT1G71520, CK1, AT1G71710, PAB5, AT1G71840, SUC1, SUC5, ABCG25, AT1G71980, AT1G72020, AT1G72030, dNK, TFIIIA, AT1G72100, AT1G72140, AT1G72190, AT1G72200, AT1G72250, ERO1, AT1G09307, JAZ6,
AT1G72480, AT1G72510, AT1G72600, GER1, AT1G72620, AT1G09333, TRFL6, AT1G09337, HAB1, AT1G72780, AT1G72790, AT1G72820, NF-YA3, AT1G73050, LPA3, PEPR1, AT1G73120, AT1G73130, GTE3, AT1G73160, AT1G73170, AT1G73210, AT1G73390, AT1G73480, NUDT21,
AT1G73560, AT1G73570, AT1G09393, AT1G09397, AT1G73600, MPK15, MIR159a, AT1G73740, SARD1, AT1G73875, AT1G73885, AT1G73920, AT1G73980, SPPA, SS2, MYB122, AT1G74370, XXT5, AT1G74450, AT1G74510, MYB31, GASA6, EDS16, QKY, AT1G74770,
AT1G74780, AT1G74790, AT1G74800, AT1G74840, PTAC2, AT1G74860, AT1G74929, ORA47, TIFY10B, ARC3, LPAT4, AT1G75070, BZR1, AT1G75090, AT1G09537, AT1G75170, AT1G09543, AT1G75180, AT1G75190, ERDL6, AT1G75230, AT1G75360, AT1G75370, BBD1, BLH3,
UBC16, AT1G09557, CKX5, AT1G75460, SRS5, AT1G75530, AT1G75590, LQY1, HVA22G, AT1G75770, AT1G09577, CLV1, AT1G75900, AT1G75970, AT1G76020, VAB1, AT1G76220, AT1G76380, PUB43, AT1G76440, AT1G76450, AT1G76460, AT1G76465, AT1G76480, CP12-3,
AT1G76570, AT1G09633, AT1G76590, AT1G76660, AT1G76670, COG0212, AT1G76740, IGMT5, AT1G09697, ACR3, SKP2B, ADH1, AT1G77145, AT1G77200, AT1G77250, APPR6, AT1G77370, CYCA1;2, AT1G09733, NAC032, AT1G77480, TAPX, AT1G77500, PDIL1-2, AT1G77580,
LACS9, AT1G09737, AT1G77620, LYM3, AT1G77660, AT1G77680, AT1G77682, AT1G77765, AT1G77780, AT1G77800, AT1G09767, TGA7, SULTR1;2, AT1G78030, AT1G09773, AT1G78040, AT1G78070, RAP2.4, UNE2, AT1G78140, AT1G78150, AT1G78172, AT1G78210, AT1G09793, AT1G78230,
AT1G78250, UGT85A4, AT1G78280, AT1G09803, GRF2, NCED9, AT1G78420, SPS1, AT1G78560, RHM1, LZF1, MSL6, GGH2, BEH4, TBL42, AT1G78790, AT1G78850, AT1G78895, VHA-A, LUP1, AT1G78995, PSBR, AT1G79060, BRG2, AT1G79150,
MST1, ECT8, NUA, AT1G79290, AT1G79300, MC7, MC4, EMB1135, CYP79C1, RGLG4, ALDH5F1, ALIS5, GA2, AT1G79510, AT1G79520, AT1G79529, GAPCP-1, AT1G09897, RAD23B, AT1G79660, AT1G79720, TMM, CBSX4, PP2-B11, AT1G80130,
DGR1, AT1G80245, AT1G80250, AT1G80360, NHO1, PTAC17, AT1G80530, AT1G80630, AT1G80640, HA9, NRAMP1, WRKY40, AT1G09987, AT1G80850, AT1G80950, AT1G80960, AT1G09997, AT1G80970, AT2G01275, MEE65, AT2G01300, AT2G01310, At17.1, PIN4, AT2G01422,
AT2G01480, PAHX, PFS2, PDLP6, AT2G01820, WOL, PQL3, AT2G01920, SGR5, TET14, AT2G02160, TOM3, PP2-B10, AT2G02370, AT2G02400, AT2G02410, PLPB, AT2G02720, UTR1, AT2G04335, GSTF3, AT2G04435, U2.10b/12, AT2G04465, AT2G02960,
AT2G03040, SPP, AT2G03240, AT2G04505, AT2G03280, AT2G03290, WRKY3, AT2G03470, AT2G03700, AT2G03810, PI4K GAMMA 7, AT2G03980, AT2G04100, LACS8, AT2G04690, ZAP1, AT2G05160, GRP3S, AT2G05786, AT2G05790, AT2G05920, RIPK, AT2G06025, PSBX, XTH4,
AT2G07000, CAS1, AT2G05075, MIR396a, AT2G11215, AT2G11225, AT2G12400, AGT, ALDH6B2, AGL44, AT2G06085, AT2G14247, PIP, VSR3, AT2G14850, AT2G14878, AGP9, GH3.1, FUT4, UGT73B5, LCR10, COR413-PM1, AT2G16230, AT2G16240, AT2G16245,
AT2G06615, AT2G16340, AT2G16365, BLH7, ROC3, MYB7, UBC23, EXL5, RHA3A, AT2G06945, AT2G06955, HMGB4, cPT1, AT2G17590, AT2G17600, AT2G17723, AT2G17760, VPS35A, ERD7, AT2G17845, CSP3, AT2G07015, AT2G17970, AT2G17972, TAF14,
AT2G07025, HIS1-3, MPK7, AT2G18193, PPa2, AT2G18240, HB24, AT2G18360, AT2G18370, GUT15, AT2G18540, AT2G18630, TPS11, DGK3, AT2G18735, AT2G18740, PHYB, AT2G18860, AT2G18876, AT2G18890, AT2G18940, HPT1, HA1, AT2G18969, AT2G19160,
AT2G19180, AT2G19400, AT2G19460, TET2, AT2G19700, AT2G19710, PRF1, MIOX2, OZF1, HXK2, LCR60, AT2G20250, PSAE-2, MUR3, AT2G20390, AT2G20400, AT2G20515, FLA6, AT2G20560, AT2G20562, PIA1, AT2G20635, AT2G20670, MAN2, PSB29,
DGK5, MCM10, SYTA, AT2G21130, AT2G21180, AT2G21187, AT2G21300, FBA1, VHA-A2, AT2G21430, AT2G21520, AT2G21570, APL4, GRP7, AT2G21670, AT2G21720, AT2G21820, AT2G21830, SEP2, AT2G21980, RKP, AT2G22080, PLAT2, AT2G22180, TPPE,
MIPS2, AT2G22241, HB6, AT2G22440, AGP2, AT2G07585, AT2G07595, AT2G22482, AT2G22590, AT2G22650, AT2G22660, NAI1, AT2G22790, AT2G22807, AT2G22820, AT2G22821, GRF1, AT2G07850, AT2G22880, AT2G22930, SCPL9, AT2G23118, NRAMP3, AT2G23321, AT2G23370,
CLF, AT2G23390, ICK1, XLG1, MES3, AT2G23690, AT2G23790, CNGC6, AT2G23985, ENODL11, ASG1, HHP3, AT2G07975, AT2G07985, AT2G24240, AT2G24280, AT2G08025, AT2G24360, AT2G24410, AT2G24420, AT2G24550, AT2G24625, AT2G24755, AT2G24780, COL3,
WRKY60, CIPK16, SDF2, CYP82F1, CCP3, AT2G25250, AT2G25270, AT2G25430, AT2G25450, AT2G25460, AT2G25520, DBP1, AT2G25625, AT2G25770, AUR2, AT2G25890, AT2G25964, AT2G26030, ftsh4, HSFA2, PEX10, AT2G26355, AT2G26515, AR781, HO2,
AT2G26690, AT2G26692, CYCB1;4, ABCG32, CIPK3, AGO4, AT2G27080, AT2G27180, NTL8, OTLD1, AT2G27590, SKD1, AT2G27950, AT2G08215, AT2G28130, AT2G28140, AT2G08255, NCRK, AT2G08260, CNGC15, LOG1, BGAL8, RAP2.7, AT2G28720, ALB3,
CXIP4, AT2G28920, AT2G28940, AT2G29070, SMO2-2, GSTU6, TUB7, ENOC, AT2G29670, UGT71D1, AT2G29970, AT2G30020, AT2G30100, UBA1, AT2G30115, AT2G30160, EMB3147, SIP4, AT2G30362, FC2, C4H, NET4B, AT2G08395, AT2G30600, AT2G30840,
AT2G30850, GSTF10, AT2G30945, VAR2, SKdZeta, AT2G30985, AT2G31005, AT2G31010, AT2G31018, ORP1A, AT2G31090, AT2G31130, MYB14, ERF15, CDT1A, GLX2-5, AT2G31580, AT2G31585, TEJ, SOBIR1, AT2G31940, CYS2, AT2G31981, AT2G32020, PUR ALPHA-1,
AT2G32090, AT2G32315, AT2G32320, AT2G32415, MAPKKK17, AT2G08535, RLP22, AGO6, COP1, AT2G33180, AT2G08560, AT2G33280, AT2G33350, RD20, CPL3, GALS1, AT2G33585, CRL1, AT2G33630, AT2G33640, AT2G33685, PP2CG1, PHO2, AT2G08645, AT2G34010,
AT2G34160, CIPK13, AT2G34186, AT2G34190, AT2G34250, LHB1B2, LHB1B1, AT2G34610, PHB, AT2G34730, FAH1, WRKY35, AT2G34930, VSR5, AT2G35070, IKU1, AT2G35250, AT2G35260, LEA18, AT2G35343, AT2G35345, AT2G08735, BRXL1, AT2G35605, FEI2,
CSLA07, AT2G08750, AT2G35680, ACX5, SAMTL, AT2G35820, AT2G35840, FLA16, AT2G08775, AT2G35880, PUB23, EDA12, LOG2, AT2G36026, AT2G36030, ABS2, AT2G36200, AT2G08780, ABI5, AT2G36280, AT2G36300, FACE2, AT2G36350, SBE2.1, AT2G36440,
LOS2, AT2G36540, AT2G36580, AT2G36630, AT2G36690, GAMMA-TIP, AT2G36895, AT2G08845, TKI1, AT2G37050, NF-YB8, AT2G37220, AT2G37240, ADK, TTG2, UMAMIT13, AT2G37480, AT2G37520, AT2G37530, AS1, AT2G37650, FHY1, TBL15, AT2G37750, AKR4C8,
AT2G37880, AT2G08900, AT2G08905, AT2G08910, AT2G08915, SOUL-1, AT2G38000, AT2G38025, AT2G38030, CAC3, DET2, AT2G38090, AT2G38250, AT2G38255, AT2G08955, MIR390a, AT2G08960, DREB19, AT2G38350, AT2G38410, AT2G38420, CIPK22, LTP2, AT2G38610, GAUT7,
AT2G38660, AT2G38740, HTA8, AT2G38820, EULS3, AT2G39170, MLO12, AT2G39240, AT2G09025, AT2G39260, AT2G39270, AT2G39420, MTP11, RPL23AA, AT2G09050, ABCB6, ACR9, AT2G09060, AT2G09065, AT2G09070, AT2G09075, AT2G39710, RCA, P5CS1, AT2G39805,
HOS1, AT2G39865, AT2G39870, COI1, AT2G39950, PXN, AT2G39975, AT2G09110, ELF4, AT2G40120, AT2G40230, AT2G09140, AT2G40270, FER4, AT2G40310, PYL6, AT2G40400, AT2G40430, AT2G40480, HEME2, KT2, AT2G09160, AT2G40800, RHC1A, AT2G40860,
CYSA, UMAMIT11, MYBC1, CAMBP25, AT2G09225, AT2G41105, CAM2, BHLH100, AT2G41250, M10, AT2G09250, AT2G41312, WIH2, ERD15, AT2G41475, GPT, AT2G41550, ACA4, AT2G09285, TFIIB, ABCA1, AT2G41705, AT2G41760, AT2G41790, AT2G41870,
OXS2, AT2G42150, AT2G42247, AT2G09355, AT2G09360, AT2G42360, AT2G42365, BZIP34, AT2G42485, AT2G42490, TBL39, GRF9, PPC2, AT2G09380, AT2G42640, AT2G42650, AT2G42750, CSY3, AT2G09405, PAR1, MPK20, AT2G42900, AT2G42910, AT2G42955, AT2G42970,
AT2G42975, NAC042, PIF4, PAO2, AT2G43120, AT2G43240, AT2G43320, INT1, AT2G09445, AT2G09450, AT2G43390, ETFQO, AT2G43540, AT2G43550, CHI, SSI2, HOL1, AT2G44010, EML4, BGLU17, PEN2, AT2G44600, RAB6A, MTACP-1, AT2G09535,
AT2G44660, AT2G44730, AT2G44735, AT2G44770, AT2G09540, DAD1, ERF13, AT2G09585, AT2G09590, AT2G44920, AT2G44970, ASG3, AT2G45023, AT2G45030, ATG8E, SAUR36, AT2G45290, AT2G45300, AT2G09605, AT2G45360, LBD18, AT2G09620, AT2G09625, DHDPS2, AT2G45460,
FLA8, AUR3, AT2G45590, AT2G45610, AT2G45630, AT2G09655, AT2G45685, AT2G45730, PEX11D, AT2G45750, DTA2, BAM7, ROPGEF4, TRM13, AT2G45910, SK20, AT2G09675, ATI1, AT2G45990, AT2G46000, BRM, UBC6, AT2G46060, AT2G46170, ABIL1,
AT2G46290, AT2G46300, AT2G46308, CRF5, AT2G46320, PI4K GAMMA 4, AT2G09725, AT2G46520, ARF11, AT2G46550, AT2G46580, RS31a, AT2G46620, AT2G46640, AT2G09755, CRK3, KCS13, NST1, PRR9, ZAT, PSI-P, CCA1, AT2G46930, AT2G09765, AT2G09770,
ASY3, AT2G46995, AT2G09780, AT2G47010, MIR408, SDR5, AT2G47150, GolS1, AT2G47350, AT2G47390, CP12-1, UNE5, AT2G09915, AT2G09935, AT2G47560, MHX, RFI2, AT2G47710, AT2G47720, GSTF8, ABCC4, NET3C, DEG2, AT2G48000, RKF3,
AT2G48020, AT3G01060, ENODL16, HYP1, AT3G00995, VMA10, AT3G01400, CYP38, AT3G01490, LSF1, AT3G01513, AT3G01516, AT3G01580, AT3G01590, GLCAK, AT3G01740, AT3G01750, AT3G01055, AT3G01820, AT3G01830, AT3G01850, AT3G01860, AT3G02010, SRG3, KUP3,
AT3G01075, AT3G02120, TMAC2, RGP1, AT3G02315, AT3G02320, AT3G02330, AT3G02335, AT3G02340, COL2, AT3G02390, AT3G02400, ICME-LIKE2, GRF7, MEE31, STE1, PFA-DSP3, SKOR, ILR1, GASA5, AT3G02890, AT3G02910, MCC1, HSFA1E, AT3G03150,
AT3G03160, AT3G03170, AT3G03230, UGP1, AT3G03272, AT3G03280, LCAT3, AT3G03320, AT3G03341, AT3G03350, AT3G03440, CYP89A9, AT3G03550, AT3G03620, CS26, BGLU25, EDA5, AT3G03680, UNE7, AT3G03770, AT3G03790, SYP131, AT3G03990, AT3G04040, NAC046,
NAC047, SIP1A, AGL57, GAPC1, SEC, AT3G04250, DAN1, AT3G04640, AT3G04650, WRKY39, IAA16, AT3G04855, AT3G04860, CYSD1, AT3G01555, NHX2, AT3G05160, AT3G05170, ERCC1, RLP31, ALY2, AT3G05425, AT3G05430, CPA, AT3G01655,
TOPP9, RPL18, PLDP2, AT3G01665, AT3G01675, RLP33, AT3G05670, U1.7, AT3G05700, SYP43, AT3G05746, TRM6, INVH, AT3G05830, AT3G05835, ATSK12, AT3G05860, APC11, RCI2B, AT3G05936, AT3G01805, AT3G05980, AT3G06150, AT3G06160, AT3G06280,
AT3G06470, PDK, A/N-InvC, AT3G06520, AT3G06590, ACLB-1, AT3G66652, AGL91, AT3G06670, AT3G06750, AT3G01895, AT3G06780, BCE2, MFP2, AT3G06868, AT3G06890, AT3G06895, U4.2, LCR43, AT3G07090, AT3G07255, AT3G07260, AT3G07310, AIR12, AT3G07460,
AT3G07550, COL9, p24beta2, AT3G07760, OBE1, AT3G02055, SCN1, AT3G08020, AT3G08530, KOB1, AT3G08630, AT3G08636, AT3G08640, AT3G08670, S6K2, PK1, ATSIK, AT3G08890, LHCB4.2, AT3G08960, ATERDJ3A, AT3G09000, AT3G09140, HY2, MYB3R-3,
MT2A, AT3G09470, AT3G09480, AT3G09490, EXO70H3, PAH1, AT3G09570, AT3G09595, RVE8, MCM8, AT3G09670, AT3G09690, IQD1, AT3G10015, AT3G10020, MEE67, AT3G02295, AT3G10210, EMB2804, AT3G10250, AT3G10260, AT3G10290, AT3G10300, AT3G10330, PAL4,
SCPL49, AT3G10415, SPD1, NAC053, APEM9, NAP7, AT3G10680, AT3G10720, ASD1, AT3G10760, AT3G10815, AT3G10820, AT3G10915, MSD1, AZG1, SAG20, DREB2B, PIRL9, AT3G11395, PRA1.A3, PP2CA, AT3G02425, AT3G11490, AT3G11560, DGD1,
FLA18, ATFP8, AT3G11740, AT3G11770, AT3G11780, AT3G11800, SYP121, AT3G11825, PUB24, AT3G11880, ANT1, UBP13, FAD2, RBR1, AT3G12290, BUG22, AT3G12320, ARP5, AT3G12385, AT3G12390, AT3G12470, NF-YC11, CYSB, AT3G12502, AT3G02535,
AT3G12510, TRFL9, AT3G12590, NUDT16, DRT100, emb2742, AT3G12710, AT3G12835, AT3G02605, AT3G12970, AT3G12977, AT3G13040, AT3G13130, GIP1, AT3G13223, AT3G13224, AT3G13310, AT3G13335, AT3G13340, WIP3, TBP1, AT3G13510, FUS9, AT3G13670, PRA8,
MIR823, AT3G13740, AT3G02775, RHD3, AT3G13880, AT3G13980, ATBRXL2, AT3G02825, NF-YA6, AT3G14067, AT3G14075, LSM1B, EXO70D3, AT3G14100, HAOX2, AT3G14160, ASIL2, AT3G14200, AT3G02895, AT3G14240, AT3G02905, AT3G14280, PAE2, AT3G14330, AT3G14340,
AT3G14360, NCED3, AT3G14560, NTMC2T6.2, AT3G14595, CYP72A15, AT3G14840, TBL41, AT3G14870, AT3G14890, HEME1, DJ1A, AT3G15115, CUC1, AT3G03035, AT3G03045, AT3G15250, AT3G15251, AT3G15280, AT3G15290, AT3G15350, AT3G15351, AT3G15356, AT3G15357, AT3G15420,
AT3G15430, AT3G15470, AT3G15480, NAC3, NAC2, AT3G15520, AT3G15534, AT3G15630, AT3G15635, PLDALPHA1, AT3G15770, MBD11, AT3G15810, PIFI, FAD5, AT3G15980, MFP1, AT3G16010, PDX1.2, PSAH-1, AT3G16160, AAE13, AT3G16175, AT3G16210, DELTA-TIP
